# B cell chemotaxis

Organism: Mus musculus
Source: Gene Ontology annotations
Aspect: biological process
Evidence codes: IEA electronic annotation; IMP mutant phenotype; ISO sequence orthology; ISS sequence or structural similarity

The directed movement of a B cell guided by a specific chemical concentration gradient. Movement may be towards a higher concentration (positive chemotaxis) or towards a lower concentration (negative chemotaxis).

Genes annotated directly (5):
- Ch25h (cholesterol 25-hydroxylase): involved in, IMP PMID:22999953
- Hsd3b7 (hydroxy-delta-5-steroid dehydrogenase, 3 beta- and steroid delta-isomerase 7): involved in, IMP PMID:22999953
- Cyp7b1 (cytochrome P450, family 7, subfamily b, polypeptide 1): involved in, IMP PMID:22999953
- Cxcl13 (C-X-C motif chemokine ligand 13): involved in, IMP PMID:15972452; ISO
- Gas6 (growth arrest specific 6): involved in, ISS; IEA; ISO

Identifier: GO:0035754
Parent terms: is a lymphocyte chemotaxis
Child terms with annotated genes: B cell chemotaxis across high endothelial venule (1)
